# kinase activity

Organism: Sus scrofa
Source: Gene Ontology annotations
Aspect: molecular function
Evidence codes: IBA biological aspect of ancestor; IEA electronic annotation; ISS sequence or structural similarity

Catalysis of the transfer of a phosphate group, usually from ATP, to a substrate molecule.

Genes annotated directly (5):
- CCL3L1 (chemokine (C-C motif) ligand 3-like 1): enables, ISS
- FN3KRP (fructosamine 3 kinase related protein): enables, IBA; IEA
- MASTL (microtubule associated serine/threonine kinase like): enables, ISS; IEA
- NME2 (NME/NM23 nucleoside diphosphate kinase 2): enables, ISS (has input L-threonine residue; has output O-phosphonato-L-threonine(2-) residue; has input L-serine residue; has output O-phospho-L-serine(2-) residue)
- PSTK (phosphoseryl-tRNA kinase): enables, IBA

Genes annotated directly: enables, IEA (489):
A0A286ZNZ8, A0A287ANG8, A0A287B5K4, A0A287BD08, A0A5G2QKY7, A0A5G2RBJ3, A0A8W4FKI6, A0A8W4FLF1, AAK1, ABL1, ABL2, ACAD10, ACVR1, ACVR1B, ACVR1C, ACVR2A, ACVR2B, ACVRL1, ADK, ADPGK, AGK, AKT1, AKT2, AKT3, ALDH18A1,
ATM, ATR, AURKB, AURKC, AXL, BCKDK, BLTP2, BMP2K, BMPR1A, BMPR1B, BMX, BRAF, BRSK1, BRSK2, BTK, BUB1, CAMK1, CAMK1D, CAMK1G, CAMK2A, CAMK2B, CAMK2D, CAMK2G, CAMK4, CAMKK1,
CAMKK2, CASK, CCND1, CCNH, CDC42BPA, CDC42BPB, CDC42BPG, CDC7, CDK1, CDK10, CDK11, CDK12, CDK13, CDK14, CDK15, CDK16, CDK17, CDK18, CDK19, CDK2, CDK20, CDK3, CDK4, CDK5, CDK6,
CDK7, CDK8, CDK9, CDKL1, CDKL2, CDKL3, CDKL4, CDKL5, CERK, CERKL, CHEK1, CHEK2, CHUK, CILK1, CIT, CKB, CKM, CKMT1A, CKMT2, CLK1, CLK2, CLK3, CLK4, CLNS1A, COQ8A,
CSF1R, CSK, CSNK1A1, CSNK1D, CSNK1E, CSNK1G1, CSNK1G2, CSNK1G3, CSNK2A1, CSNK2A2, DAPK1, DAPK2, DAPK3, DCAKD, DCLK1, DCLK2, DCLK3, DDR1, DDR2, DGKA, DGKB, DGKD, DGKE, DGKG, DGKH,
DGKI, DGKK, DGKQ, DGKZ, DLG1, DLG2, DLG3, DLG4, DLG5, DMPK, DSTYK, DYRK1A, DYRK1B, DYRK2, DYRK3, DYRK4, EGFR, EIF2AK1, EIF2AK2, EIF2AK3, EIF2AK4, EPHA1, EPHA2, EPHA3, EPHA4,
EPHA5, EPHA6, EPHA7, EPHA8, EPHB1, EPHB2, EPHB3, EPHB4, ERBB2, ERBB4, ERN1, ERN2, FER, FES, FGFR1, FGFR2, FGFR3, FGFR4, FGGY, FGR, FLT1, FLT3, FLT4, FRK, GAK,
GALK1, GALK2, GK, GK2, GK5, GRK1, GRK2, GRK3, GRK4, GRK6, GSK3A, GSK3B, GUK1, HCK, HIPK1, HIPK2, HIPK3, HIPK4, HUNK, IDNK, IGF1R, IKBKB, INSR, INSRR, IP6K1,
IP6K2, IP6K3, IPMK, IRAK1, IRAK4, ITK, ITPKA, ITPKC, JAK1, JAK3, KDR, KIT, KSR1, KSR2, LATS1, LATS2, LCK, LMTK1, LMTK2, LMTK3, LOC100513119, LOC100621492, LOC106504268, LRGUK, LRRK2,
LYN, MAGI1, MAGI2, MAGI3, MAK, MAP2K1, MAP2K2, MAP2K3, MAP2K4, MAP2K5, MAP2K6, MAP2K7, MAP3K1, MAP3K10, MAP3K11, MAP3K12, MAP3K13, MAP3K14, MAP3K15, MAP3K19, MAP3K20, MAP3K21, MAP3K4, MAP3K6, MAP3K7,
MAP3K8, MAP3K9, MAP4K4, MAPK1, MAPK10, MAPK12, MAPK15, MAPK3, MAPK4, MAPK6, MAPK7, MAPK8, MAPK9, MAPKAPK2, MAPKAPK3, MAPKAPK5, MARK1, MARK2, MARK3, MARK4, MAST1, MAST2, MAST3, MAST4, MATK,
MELK, MERTK, MINK1, MKNK1, MKNK2, MOK, MPP2, MPP3, MPP4, MPP7, MST1R, MTOR, MUSK, MYLK, MYLK2, MYLK3, MYLK4, NEK1, NEK10, NEK11, NEK2, NEK3, NEK4, NEK5, NEK7,
NEK8, NEK9, NIM1K, NLK, NME1, NTRK1, NTRK2, NTRK3, NUAK1, NUAK2, OBSCN, PAK2, PAK3, PALS1, PALS2, PASK, PBK, PDGFRA, PDGFRB, PDIK1L, PDK1, PDK2, PDK3, PDK4, PDPK1,
PEAK1, PHKG1, PHKG2, PI4K2A, PI4K2B, PI4KA, PI4KB, PIK3C2A, PIK3C2B, PIK3C2G, PIK3C3, PIK3CA, PIK3CB, PIK3CD, PIK3CG, PIK3R4, PIKFYVE, PIM1, PIM2, PIM3, PINK1, PIP4K2A, PIP4K2B, PIP4K2C, PIP5K1A,
PIP5K1B, PIP5K1C, PIP5KL1, PKMYT1, PKN1, PKN2, PKN3, PLK1, PLK2, PLK3, PLK4, PLK5, PNCK, PRKAA1, PRKACA, PRKACB, PRKCA, PRKCB, PRKCD, PRKCE, PRKCG, PRKCH, PRKCI, PRKCQ, PRKCZ,
PRKD1, PRKD2, PRKD3, PRKDC, PRKG1, PRKG2, PRP4K, PSKH1, PTK2, PTK2B, PTK6, PTK7, RAF1, RBKS, RET, RIPK1, RIPK2, RIPK3, RIPK4, ROCK1, ROR1, ROR2, ROS1, RPS6KA1, RPS6KA2,
RPS6KA3, RPS6KA4, RPS6KA5, RPS6KA6, RPS6KB1, RPS6KB2, RYK, SBK1, SBK2, SGK1, SGK2, SGK3, SHPK, SIK1, SIK2, SIK3, SLK, SMG1, SNRK, SPHK1, SPHK2, SRC, SRMS, SRPK1, SRPK2,
SRPK3, STK10, STK11, STK16, STK17A, STK17B, STK32A, STK32B, STK32C, STK33, STK35, STK36, STK38, STK38L, STK40, STYK1, SYK, TAOK1, TAOK2, TAOK3, TEC, TEK, TESK1, TESK2, TGFBR1,
TGFBR2, TIE1, TJP1, TJP2, TJP3, TKFC, TLK1, TLK2, TNIK, TNK1, TNK2, TP53RK, TPK1, TRIO, TRPM7, TRRAP, TSSK1, TSSK2, TSSK4, TSSK6, TTK, TXK, TYK2, TYRO3, UCK1,
UCK2, UCKL1, ULK1, ULK2, ULK3, VRK1, VRK2, WEE1, WEE2, WNK1, WNK2, WNK4, XYLB, YES1

Further genes annotated to more specific terms (194):
A0A287AFW9, A0A287AZQ6, A0A287B798, A0A287BPL9, A0A287BQC1, A0A5G2QF48, A0A5G2QSC8, A0A8W4FHF6, AK1, AK2, AK3, AK4, AK5, AK6, AK7, AK8, ALPK1, ALPK2, ALPK3, AMHR2, ARAF, AURKA, AVP, BAZ1B, BCR,
BLK, BMPR2, BRD2, BRD4, BUB1B, CAMKV, CCND3, CCNK, CHKA, CHKB, CIITA, CLP1, CMPK1, CMPK2, COASY, COQ8B, DCAF1, DGUOK, DIPK1C, DOLK, DTYMK, EEF2K, EFEMP1, EPHA10, EPHB6,
ERBB3, ETNK1, ETNK2, FAM20C, FASTK, FCSK, FGFRL1, FJX1, FN3K, FNTA, FYN, GLYCTK, GNE, GRK5, GRK7, GUCY2C, GUCY2D, HASPIN, HJV, HK1, HK2, HK3, HKDC1, HTATIP2, HYKK,
IKBKE, ILK, IPPK, ITPK1, JAK2, KHK, LIMK1, LIMK2, LOC102161156, LOC110258060, LOC110261493, LRRK1, MAP3K2, MAP3K3, MAP3K5, MAP4K1, MAP4K2, MAP4K3, MAP4K5, MAPK11, MAPK13, MAPK14, MAPKAP1, MET, MLKL,
MLST8, MOS, MPZ, MVK, MYO3B, N4BP2, NADK, NADK2, NAGK, NAGS, NEK6, NME3, NME4, NME5, NME6, NME7, NME9, NMRK1, NMRK2, NOL9, NPR1, NPR2, NRBP1, NRBP2, NRP1,
NRP2, NT5C2, OXSR1, PAK4, PAK5, PAK6, PANK1, PANK2, PANK3, PAPSS1, PAPSS2, PCK1, PDGFRL, PDXK, PEAK3, PFKFB1, PFKFB2, PFKFB3, PFKFB4, PFKL, PFKM, PFKP, PGK1, PGK2, PGM2L1,
PKDCC, PMVK, PNKP, PPIP5K1, PPIP5K2, PRKAA2, PRKAB2, PRODH2, RASSF2, RFK, RIOK1, RIOK3, ROCK2, RPTOR, SCYL3, SEPHS1, SEPHS2, SLC4A4, SPACA4, SPEGNB, STK24, STK25, STK26, STK3, STK39,
STK4, STKLD1, TBK1, TEX14, TGFBR3, TGFBR3L, TK1, TK2, TNNI3K, TRIM24, TRIM28, TRPM6, TSSK3, TTBK1, UHMK1, UPRT, VRK3, WNK3, ZAP70

Identifier: GO:0016301
Synonyms: phosphokinase activity
Parent terms: is a transferase activity, transferring phosphorus-containing groups
Child terms with annotated genes: lipid kinase activity (36); NAD+ kinase activity (2); acetylglutamate kinase activity (1); adenylylsulfate kinase activity (2); choline kinase activity (2); creatine kinase activity (4); dephospho-CoA kinase activity (2); dolichol kinase activity (1); ethanolamine kinase activity (4); glycerol kinase activity (4); glycerone kinase activity (1); mevalonate kinase activity (1); pantothenate kinase activity (3); phosphoglycerate kinase activity (2); phosphomevalonate kinase activity (1); protein kinase activity (528); selenide, water dikinase activity (2); pyridoxal kinase activity (1); riboflavin kinase activity (1); glycerate kinase activity (1); carbohydrate kinase activity (21); amino acid kinase activity (2); nucleobase-containing compound kinase activity (38); ADP-specific glucokinase activity (1); L-seryl-tRNA(Sec) kinase activity (1); gluconokinase activity (1); acylglycerol kinase activity (2); alkylglycerol kinase activity (3); farnesyl diphosphate kinase activity (1); glucose-1,6-bisphosphate synthase activity (1); fucokinase activity (1); ribosylnicotinamide kinase activity (3); sedoheptulokinase activity (1); triokinase activity (1); nicotinate riboside kinase activity (3); protein-fructosamine 3-kinase activity (1); muramyl dipeptide kinase activity (1); inositol phosphate kinase activity (11)
